Organism: Homo sapiens
Source: miEAA, NPInter mature

microRNAs (17):
hsa-miR-125b-5p hsa-miR-449a hsa-miR-106a-3p hsa-miR-139-3p hsa-miR-34c-5p hsa-miR-449b-3p hsa-miR-1224-3p hsa-miR-3666 hsa-miR-145-3p hsa-miR-135b-5p hsa-miR-5195-3p hsa-miR-34a-3p hsa-miR-6884-5p hsa-miR-485-3p hsa-miR-9-5p hsa-miR-668-3p hsa-miR-219a-5p

microRNA set: AC007255.7
